developmental delay, hypotonia, and impaired language
Rattus norvegicus, Alliance of Genome Resources disease annotations

An autosomal dominant intellectual developmental disorder characterized by variably impaired intellectual development usually with hypotonia, mild motor delay, and language difficulties that has material basis in heterozygous mutation in the FBXW7 gene on chromosome 4q31.

Identifier: DOID:0070420
Synonyms: DEDHIL; FBXW7-RELATED CONDITION
Parent terms: is a autosomal dominant intellectual developmental disorder; is a Language Development Disorders; is a Muscle Hypotonia; is a Developmental Disabilities
Evidence codes: IEA electronic annotation

Associated genes (1):
- Fbxw7 (F-box and WD repeat domain containing 7): implicated via orthology, IEA based on FBXW7 (Hsa), ago (Dme)
